Disease: posterior polymorphous corneal dystrophy 4
Species: Mus musculus
Database: Alliance of Genome Resources disease annotations
Description: A posterior polymorphous corneal dystrophy that is characterized by an irregular posterior corneal surface with occasional opacities of variable size and shape and that has material basis in heterozygous mutation in the GRHL2 gene on chromosome 8q22.
Identifier: DOID:0080669
Synonyms: PPCD4
Parent terms: is a autosomal dominant disease; is a posterior polymorphous corneal dystrophy
Evidence codes: IEA electronic annotation

Associated genes (1):
- Grhl2 (grainyhead like transcription factor 2): implicated via orthology, IEA based on GRHL2 (Hsa)
